# Cernunnos-XLF deficiency ORPHA:169079

Organism: Homo sapiens
Source: Enrichr library Orphanet Augmented 2021
Set type: genes associated with a disease
Resource: http://www.orphadata.org/

Genes (101):
ABT1 ACTL6A ADPRM ADSL AIMP2 ALKBH1 BORA BTF3 C11orf98 C18ORF21 C1orf174 CDC123 CDC26 CHCHD4 CIAO2A CIAPIN1 CLP1 COPS3 COX10 CTNNBL1 CUTC DCPS DCTPP1 DDX28 DGUOK
EEF1A1P6 EIF3D EXOSC5 FASTKD5 GPN1 HAUS1 INTS9 JAGN1 KARS1 KTI12 LRR1 LSM2 LSM6 LYAR MAD2L1BP MAGOH MAIP1 MED30 METTL18 METTL23 MGME1 MRM3 MRPL11 MRPL16 MRPL44
MRPL45 MRPL58 MRPL9 MTFP1 NHEJ1 NIP7 NOB1 NOP10 NUBP1 NXT1 PDCL3 PHF5A PINX1 POLE3 POLR1H POLR2G PPIH PPP1CA PSMA1 PSMA5 PSMB3 PSMD13 PUS3 PYM1 RANGRF
RNF113A RPA2 RPIA RPP25L SAAL1 SF3B6 SHLD1 SNRNP40 SNRPB SNRPC SS18L2 TFB2M THAP1 THG1L THOC6 TOE1 TOMM22 TRIAP1 TTC9C TXNDC12 USP39 UXT WDR53 ZBTB2 ZC3HC1
ZNF581
